Synaptic term: regulation of synapse organization
Species: Homo sapiens
Database: SynGO expert annotations, shown on human orthologs
Identifier: GO:0050807
Parent terms: under synapse organization

Genes annotated directly (29):
- CTTNBP2 (cortactin binding protein 2): (Cultured neurons, RNAi / shRNA, Over-expression, Confocal, Fluorescence recovery after photobleaching, Whole-cell patch clamp, IP + WB/MSMS) PMID 22262902
- SLITRK4 (SLIT and NTRK like family member 4): (Cultured neurons, RNAi / shRNA, Over-expression, Confocal) PMID 23345436
- CDH8 (cadherin 8): (Intact tissue, Genetic transformation, Confocal, Whole-cell patch clamp, Optical physiology) PMID 25126785
- NECTIN1 (nectin cell adhesion molecule 1): (Cultured neurons, Antagonist / agonist, Confocal) PMID 11827984
- PTPRT (protein tyrosine phosphatase receptor type T): (Cultured neurons, RNAi / shRNA, Over-expression, Confocal, Whole-cell patch clamp) PMID 19816407
- NCKAP1 (NCK associated protein 1): (Intact tissue, Genetic transformation, Confocal) PMID 15385157
- CNTNAP4 (contactin associated protein family member 4): (Intact tissue, Genetic transformation, Electron Microscopy, Electrophysiology) PMID 24870235
- MECP2 (methyl-CpG binding protein 2): (Intact tissue, Genetic transformation, RNAi / shRNA, Over-expression, Confocal) PMID 19442733
- SPARC (secreted protein acidic and cysteine rich): (Cultured neurons, Antagonist / agonist, Antibody, Confocal) PMID 21788491
- SLITRK1 (SLIT and NTRK like family member 1): (Cultured neurons, RNAi / shRNA, Over-expression, Confocal) PMID 27273464
- TUBB (tubulin beta class I): (Intact tissue, RNAi / shRNA, Over-expression, Confocal) PMID 24833723
- SLITRK2 (SLIT and NTRK like family member 2): (Cultured neurons, Over-expression, Confocal) PMID 27273464
- GPM6A (glycoprotein M6A): (Cultured neurons, Over-expression, Confocal) PMID 27793698
- TUBA1A (tubulin alpha 1a): (Intact tissue, Genetic transformation, Confocal, Whole-cell patch clamp) PMID 26658218
- DAG1 (dystroglycan 1): (Intact tissue, Genetic transformation, Confocal, Whole-cell patch clamp) PMID 27707967
- VCP (valosin containing protein): (Cultured neurons, Genetic transformation, RNAi / shRNA, Over-expression, Confocal) PMID 22105171
- APOE (apolipoprotein E): (Intact tissue, Genetic transformation, Microscopy, Electrophysiology) PMID 27683909
- AGRN (agrin): (Cultured neurons, RNAi / shRNA, Wide-field fluorescence) PMID 19524020
- SEMA3A (semaphorin 3A): (Cultured neurons, Over-expression, Confocal) PMID 16540575
- RIMS3 (regulating synaptic membrane exocytosis 3): (Cultured neurons, RNAi / shRNA, Confocal) PMID 23303958
- WNT5A (Wnt family member 5A): (Cultured neurons, Over-expression, Confocal) PMID 18986540
- CAMK1 (calcium/calmodulin dependent protein kinase I): (Cultured neurons, Cell-free system, RNAi / shRNA, Over-expression, Antibody, Western blot) PMID 18184567
- CSNK2B (casein kinase 2 beta): (Intact tissue, Genetic transformation, RNAi / shRNA, Confocal) PMID 24395637
- PTPRO (protein tyrosine phosphatase receptor type O): (Cultured neurons, RNAi / shRNA, Over-expression, Confocal, Whole-cell patch clamp) PMID 28871037
- RIMS4 (regulating synaptic membrane exocytosis 4): (Cultured neurons, RNAi / shRNA, Confocal) PMID 23303958
- SPARCL1 (SPARC like 1): (Cultured neurons, Antagonist / agonist, Antibody, Confocal) PMID 21788491
- SEPTIN11 (septin 11): (Cultured neurons, RNAi / shRNA, Over-expression, Confocal) PMID 19380581
- ARF4 (ARF GTPase 4): (Intact tissue, Cultured neurons, Genetic transformation, RNAi / shRNA, Confocal, Whole-cell patch clamp) PMID 23050017
- WNT3A (Wnt family member 3A): (Cultured neurons, Over-expression, Confocal) PMID 18986540
